# hsa-let-7a-5p (part 2 of 4)

Organism: Homo sapiens
Source: DIANA-TarBase v9

Targets supported by HITS-CLIP, continued:
MYH7, MYL7, MYLK, MYO15B, MYO16, MYO3A, MYO5C, MYO6, MYO7A, MYOC, MYOCD, MYOM1, MYOM2, MYOM3, MYRIP, MYSM1, MYT1L, MYZAP, N4BP2L1, NAA35, NAA80, NAAA, NAALAD2, NAB2, NACA2,
NACAD, NADK, NADSYN1, NAE1, NAGK, NAGPA, NALCN, NALF1, NANS, NASP, NAT9, NAV3, NAXD, NBAS, NBDY, NBEAL1, NBL1, NBPF1, NCALD, NCAM1, NCAM2, NCAN, NCBP2AS2, NCK1, NCKAP1L,
NCKAP5, NDN, NDNF, NDRG2, NDRG4, NDST3, NDUFAB1, NDUFAF1, NDUFAF4, NDUFAF5, NDUFAF7, NDUFB1, NDUFB5, NDUFB8, NDUFC2, NDUFC2-KCTD14, NDUFV2, NECAB1, NEDD9, NEFM, NEGR1, NEIL3, NEK10, NEK4, NELL1,
NETO1, NEU1, NEURL1B, NEUROD6, NEUROG2, NEXMIF, NFKBIZ, NFXL1, NGEF, NHEJ1, NHP2, NHSL2, NICN1, NID2, NIPA2, NIPAL2, NIPSNAP2, NIPSNAP3A, NIPSNAP3B, NKAIN2, NKAIN3, NKPD1, NLGN3, NLGN4Y, NLRC4,
NLRP3, NLRX1, NMNAT2, NMRK1, NMT2, NNAT, NOC2L, NOL10, NOL3, NOL4, NOS1, NOTCH2NLB, NOTCH2NLC, NOVA1, NOVA2, NPAS3, NPHP3-ACAD11, NPIPA7, NPIPB15, NPPB, NPTX1, NPTXR, NPY5R, NR2F2, NR3C2,
NRAP, NRBF2, NRCAM, NRG3, NRGN, NRN1, NRP1, NRROS, NRXN2, NSA2, NSFL1C, NSG2, NSUN4, NSUN7, NT5E, NTM, NTMT1, NTN3, NTN4, NTNG1, NTNG2, NTRK3, NUAK1, NUBPL, NUDT11,
NUDT12, NUDT13, NUDT15, NUDT16, NUDT19, NUDT2, NUP107, NUP210L, NUP43, NUP50, NUP62CL, NWD2, NXPH1, NYAP2, OAT, OBI1, OCIAD1, OCLN, ODAPH, ODF2L, OGDHL, OGN, OIP5, OLFM2, OLFM3,
OLFM4, OLFML2A, OLFML2B, OLIG1, OPALIN, OPCML, OPRD1, OPRK1, OPRL1, OPRM1, OR10D3, OR10H2, OR2L3, OR2T8, ORAI2, ORM2, OSBPL1A, OSBPL2, OSBPL6, OSGEPL1, OSTF1, OTOGL, OTUD7A, OVCA2, OVGP1,
P2RX6, P2RX7, P2RY1, P2RY12, P2RY13, P2RY14, P3R3URF-PIK3R3, PABPC4L, PACC1, PACRG, PACSIN1, PADI2, PAIP2B, PAK3, PAK5, PAK6, PALM, PAM16, PANK1, PANK4, PAPSS2, PAQR4, PAQR5, PARD6A, PARG,
PARN, PARP4, PARVG, PASK, PATJ, PAX6, PAXBP1, PC, PCDH11X, PCDH11Y, PCDH17, PCDH19, PCDH20, PCDH8, PCDH9, PCDHA1, PCDHA10, PCDHA11, PCDHA12, PCDHA13, PCDHA2, PCDHA3, PCDHA5, PCDHA6, PCDHA7,
PCDHA8, PCDHA9, PCDHAC1, PCDHB13, PCDHB5, PCDHB6, PCDHGA1, PCDHGA11, PCDHGA2, PCDHGA3, PCDHGA4, PCDHGA5, PCDHGA6, PCDHGA7, PCDHGA8, PCDHGA9, PCDHGB1, PCDHGB2, PCDHGB3, PCDHGB4, PCDHGB5, PCDHGB6, PCDHGB7, PCDHGC4, PCDHGC5,
PCID2, PCMT1, PCNT, PCSK1, PCSK2, PCSK9, PCYOX1L, PCYT1A, PCYT1B, PDCD1LG2, PDCD6-AHRR, PDCD7, PDCL3, PDE10A, PDE1A, PDE2A, PDE4DIP, PDE6B, PDE6D, PDE7A, PDE7B, PDE8A, PDE8B, PDGFD, PDGFRB,
PDHA1, PDIA5, PDLIM3, PDLIM7, PDPK1, PDS5B, PDXDC1, PDZD11, PDZD2, PDZRN3, PDZRN4, PECAM1, PEG3, PER2, PERM1, PET117, PEX2, PEX39, PEX5L, PFDN5, PFKFB1, PGA3, PGAM2, PGAM4, PGAP1,
PGAP3, PGBD4, PGBD5, PGF, PGM1, PGM2, PGM5, PGR, PGRMC2, PHACTR1, PHACTR3, PHF11, PHF20, PHF24, PHKG1, PHPT1, PHTF1, PHYH, PHYHIP, PHYHIPL, PI16, PIANP, PIAS3, PIBF1, PIEZO2,
PIGF, PIGG, PIGH, PIGQ, PIGV, PIGX, PIGY, PIK3CG, PIK3R3, PIK3R4, PIM3, PIP4P2, PITHD1, PJA1, PKD2L1, PKIB, PKN1, PKNOX1, PKNOX2, PLA1A, PLA2G12A, PLA2G4B, PLA2G4C, PLA2R1, PLAT,
PLAUR, PLBD1, PLCB4, PLCD1, PLCE1, PLCH1, PLCL1, PLCXD3, PLD5, PLEKHA5, PLEKHG1, PLEKHG2, PLEKHH1, PLEKHH2, PLN, PLP1, PLPBP, PLPP4, PLPPR1, PLPPR4, PLSCR1, PLXDC1, PLXDC2, PLXNA2, PLXNA4,
PLXNB1, PLXNB3, PLXNC1, PMF1, PMS1, PNLIPRP2, PNMA2, PNMA3, PNMA8C, PNPLA3, PNPLA5, PNPLA7, PNPT1, PNRC2, POC1B, PODN, PODNL1, POF1B, POGLUT1, POGLUT2, POLG2, POLGARF, POLK, POLR2I, POLR2J3,
POLR3B, POLR3K, POLRMT, POMP, PON1, POP7, PORCN, POT1, POTEF, POTEM, POU3F3, POU3F4, PPA2, PPEF2, PPFIA2, PPFIBP1, PPHLN1, PPIC, PPIH, PPIP5K2, PPM1L, PPP1R16B, PPP1R1B, PPP1R26, PPP2R2B,
PPP2R3B, PPP3CB, PPP4R1, PPP4R2, PPP4R4, PPP6R2, PPT2-EGFL8, PPWD1, PRADC1, PRDM10, PRDM15, PRDM5, PRDM8, PRELP, PREP, PREX1, PREX2, PRG4, PRH1-PRR4, PRICKLE2, PRIM2, PRIMA1, PRKAR1B, PRKCB, PRKCG,
PRKD1, PRKN, PRKX, PRLR, PRMT3, PRMT7, PRMT8, PROKR2, PRORP, PROS1, PROX1, PRR4, PRRC2B, PRRG3, PRRT2, PRRX1, PRSS1, PRSS16, PRSS2, PRTFDC1, PRXL2A, PRXL2C, PSD, PSMA1, PSMA6,
PSMA7, PSMB6, PSMG2, PTCD2, PTCHD4, PTER, PTGER2, PTGES3, PTGES3L-AARSD1, PTGIR, PTGIS, PTGS1, PTK2B, PTP4A1, PTPDC1, PTPN13, PTPN21, PTPN5, PTPRD, PTPRE, PTPRK, PTPRN, PTPRN2, PTPRO, PTPRQ,
PTPRR, PTPRT, PTPRZ1, PTX3, PURG, PUS7, PWWP2B, PWWP3B, PYGM, QDPR, QNG1, QTGAL, QTMAN, R3HCC1L, RAB11FIP1, RAB19, RAB27A, RAB33B, RAB37, RAB3C, RAB3GAP1, RAB4B, RAB4B-EGLN2, RAB5A, RAB6B,
RAB6C, RAB9A, RAB9B, RABGAP1, RAD17, RAD23A, RAD52, RADX, RAI2, RALA, RALBP1, RALGPS1, RALYL, RAMAC, RAMACL, RANBP3L, RANBP9, RAPGEF4, RARB, RASA3, RASA4, RASAL1, RASEF, RASGEF1B, RASGEF1C,
RASGRF1, RASSF2, RAVER2, RBFOX1, RBFOX3, RBKS, RBM17, RBM18, RBM27-POU4F3, RBMXL1, RBP1, RBP4, RBP7, RBPMS2, RCAN1, RCAN2, RCBTB1, RCBTB2, RCCD1, RCN1, RCOR2, RECQL5, REEP1, REG1A, REG3A,
REG3G, RELN, REPS2, RETREG1, REV1, REXO5, RFC2, RFC4, RFPL2, RFTN2, RFX3, RFX4, RFX6, RFXANK, RFXAP, RGCC, RGS12, RGS17, RGS18, RGS4, RGS5, RGS7, RGS7BP, RGS8, RHBDD3,
RHBDF1, RHBDL1, RHCG, RHOQ, RHPN1, RIDA, RIGI, RIMBP2, RIMBP3C, RIMKLB, RIMS1, RIMS2, RIN1, RIN2, RIN3, RINT1, RIOK2, RIOX2, RIPK1, RIPOR2, RIT2, RITA1, RMI1, RMND1, RMND5B,
RNASEK, RNASET2, RNF103-CHMP3, RNF125, RNF128, RNF130, RNF14, RNF144A, RNF144B, RNF145, RNF150, RNF152, RNF157, RNF166, RNF175, RNF180, RNF181, RNF182, RNF185, RNF2, RNF207, RNF227, RNF228, RNF39, RNGTT,
ROBO2, ROBO3, ROBO4, ROCK1, RORB, RP2, RP9, RPE, RPH3A, RPH3AL, RPL17-C18orf32, RPL27, RPL29, RPL34, RPS10, RPS10-NUDT3, RPS27A, RPS5, RPS6KA1, RPS6KA6, RPS6KL1, RRAGB, RRAS, RRAS2, RRP8,
RRP9, RSAD2, RSPO2, RSPRY1, RSRC1, RTBDN, RTF1, RTL8B, RUFY1, RUMY2, RUMY4, RUNDC3B, RUVBL1, RUVBL2, RWDD2A, RWDD2B, RWDD3, RXYLT1, RYR1, RYR3, S100A1, S100A14, S100A8, SAAL1, SAFB,
SAMD12, SAMD15, SAMD8, SAMHD1, SAMM50, SANBR, SAP30, SAP30BP, SAP30L, SAR1A, SAR1B, SARAF, SARDH, SARNP, SARS2, SATB1, SAV1, SAXO4, SAXO6, SCAMP5, SCARA5, SCARB2, SCCPDH, SCD5, SCFD2,
SCG2, SCG3, SCGB2B2, SCHIP1, SCLY, SCN1A, SCN2B, SCN3A, SCN3B, SCN4B, SCN5A, SCN8A, SCN9A, SCNN1G, SCOC, SCP2, SCRG1, SCRN3, SCRT2, SCUBE1, SCUBE3, SDAD1, SDC2, SDHAF3, SDHAF4,
SDK2, SDR16C5, SDS, SEC11C, SEC13, SEC14L2, SEC14L5, SEC22A, SEC22B, SELPLG, SEMA3B, SEMA3E, SEMA3G, SEMA4B, SEMA4D, SEMA5B, SEMA6C, SEMA6D, SENP7, SENP8, SEPT5-GP1BB, SEPTIN4, SEPTIN5, SEPTIN6, SEPTIN7,
SERF1B, SERPINA1, SERPINA3, SERPINA5, SERPINB1, SERPINB10, SERPINB7, SERPINE2, SERPINF1, SERPING1, SERPINI1, SERTAD4, SETBP1, SETD3, SETD6, SEZ6, SEZ6L, SFMBT1, SFMBT2, SFRP1, SFRP2, SFXN2, SFXN5, SGCB, SGIP1,
SGSM1, SGTB, SH2D3C, SH3BGRL, SH3GL2, SH3GL3, SH3GLB2, SH3PXD2B, SH3TC2, SHC3, SHE, SHF, SHH, SHISA2, SHISA4, SHISA6, SHMT1, SHPRH, SHQ1, SHROOM2, SHROOM3, SIAH3, SIDT1, SIM1, SIPA1,
SIPA1L2, SIRAL2, SIX4, SIX5, SKA2, SKIC8, SLAIN1, SLC12A6, SLC12A8, SLC13A3, SLC16A12, SLC16A14, SLC16A2, SLC17A4, SLC17A6, SLC17A7, SLC17A9, SLC18B1, SLC19A3, SLC1A1, SLC1A2, SLC1A3, SLC1A7, SLC20A2, SLC22A5,
SLC24A2, SLC24A3, SLC24A4, SLC25A16, SLC25A18, SLC25A26, SLC25A42, SLC25A45, SLC27A1, SLC27A6, SLC2A11, SLC2A12, SLC2A13, SLC2A6, SLC2A8, SLC30A4, SLC30A5, SLC30A8, SLC31A2, SLC32A1, SLC34A2, SLC35A3, SLC35D2-HSD17B3, SLC35D4, SLC35F1,
SLC35G2, SLC36A4, SLC37A1, SLC37A2, SLC38A11, SLC38A3, SLC38A4, SLC38A8, SLC38A9, SLC40A1, SLC41A3, SLC45A1, SLC46A3, SLC4A10, SLC4A4, SLC4A5, SLC4A8, SLC5A11, SLC5A5, SLC66A2, SLC67A1, SLC6A1, SLC6A13, SLC6A14, SLC6A4,
SLC6A7, SLC7A10, SLC7A14, SLC7A4, SLC7A7, SLC7A8, SLC8A2, SLC8A3, SLC9A2, SLC9A9, SLC9D1, SLCO1A2, SLCO1C1, SLFN11, SLIT2, SLIT3, SLITRK1, SLITRK2, SLITRK3, SLITRK4, SLITRK6, SLTM, SMARCAL1, SMARCB1, SMC6,
SMIM1, SMIM10L2B, SMIM14, SMIM17, SMIM43, SMIM45, SMIM48, SMIM7, SMN1, SMN2, SMNDC1, SMPD2, SMPD3, SMYD1, SNAP47, SNAP91, SNAPC3, SNCAIP, SNCB, SNED1, SNRNP25, SNRPB2, SNTA1, SNTG1, SNURF,
SNX10, SNX21, SNX24, SNX29, SNX8, SOD2, SORBS2, SORCS1, SORCS3, SOWAHA, SOX10, SOX13, SOX21, SOX6, SPA17, SPAAR, SPACA9, SPARC, SPARCL1, SPART, SPAST, SPATA20, SPATA31H1, SPATA6L, SPATA7,
SPATC1L, SPATS2, SPECC1L-ADORA2A, SPHK1, SPI1, SPIDR, SPIN1, SPMIP6, SPOCK1, SPOCK3, SPON1, SPOP, SPOUT1, SPPL2B, SPRTN, SPRY3, SPSB1, SPTB, SPTBN4, SPTLC3, SQOR, SRA1, SRARP, SRD5A3, SRFBP1,
SRGAP2C, SRGAP3, SRL, SRP54, SRPX2, SRR, SRRM4, SRSF12, SRSF3, SRSF4, SRXN1, SS18L1, SSBP2, SSC5D, SSTR1, SSTR2, SSTR3, SSTR4, ST18, ST3GAL3, ST3GAL5, ST6GAL2, ST6GALNAC2, ST6GALNAC3, ST6GALNAC4,
ST7L, ST8SIA2, ST8SIA3, ST8SIA4, ST8SIA5, ST8SIA6, STAB1, STAC, STAG1, STAM, STAMBPL1, STAP2, STAT4, STAT5A, STAT5B, STBD1, STEEP1, STIM2, STK10, STK17A, STK17B, STK25, STK26, STK31, STK36,
STK39, STMN2, STMN4, STOM, STRA6, STUM, STX10, STX16-NPEPL1, STX1B, STX2, STXBP1, STXBP3, STXBP5L, STXBP6, STYXL2, SUCLG1, SULF1, SULT1C4, SULT2B1, SULT4A1, SUMO1, SUN1, SUPT3H, SUSD4, SV2A,
SV2B, SVEP1, SVOP, SWAP70, SYBU, SYCP2, SYN1, SYN2, SYN3, SYNGR1, SYNGR3, SYNJ2BP-COX16, SYNPO2, SYNPR, SYNRG, SYP, SYS1, SYS1-DBNDD2, SYT11, SYT13, SYT14, SYT16, SYT3, SYT4, SYT6,
SYTL1, SYTL2, SYTL4, SYTL5, TACR1, TADA2A, TAF1, TAF13, TAF1L, TAF6L, TAF8, TAFA1, TAGLN3, TAMALIN, TAPT1, TARS3, TAS2R13, TAS2R4, TASP1, TATDN3, TAX1BP1, TBC1D19, TBC1D23, TBC1D30, TBC1D31,
TBC1D32, TBCC, TBK1, TBP, TBX5, TC2N, TCAP, TCEA1, TCEA3, TCEAL4, TCEAL9, TCN2, TDP2, TDRD1, TDRD5, TDRD6, TDRD7, TDRKH, TECPR1, TECRL, TEDC1, TEF, TEFM, TEK, TENM1,
TENM4, TERF1, TERF2IP, TESPA1, TEX14, TEX15, TEX26, TFAP2C, TFAP2E, TFB1M, TFCP2L1, TFF1, TFR2, TGDS, TGFA, TGIF2-RAB5IF, THAP10, THAP11, THBS2, THEM4, THNSL1, THRB, THSD7A, THSD7B, THSD8,
THY1, THYN1, TIA1, TIAL1, TIAM2, TICAM2, TIE1, TIGD1, TIGD2, TIGD4, TIGD6, TIGD7, TIMCC, TIMM8B, TIMM9, TIMMDC1, TIPE1, TIPE3, TK2, TKFC, TLCD2, TLCD4-RWDD3, TLCD5, TLK1, TLN2,
TLNRD1, TLR3, TLR4, TLR8, TM2D1, TM4SF4, TM6SF1, TM6SF2, TM9SF1, TMC4, TMC5, TMC7, TMCC2, TMCC3, TMED3, TMED7-TICAM2, TMED9, TMEM100, TMEM106B, TMEM108, TMEM109, TMEM11, TMEM117, TMEM126B, TMEM129,
TMEM130, TMEM132B, TMEM132C, TMEM132D, TMEM143, TMEM144, TMEM14A, TMEM150C, TMEM164, TMEM175, TMEM176B, TMEM178A, TMEM18, TMEM183A, TMEM196, TMEM198, TMEM205, TMEM220, TMEM231, TMEM236, TMEM240, TMEM250, TMEM254, TMEM263, TMEM265,
TMEM278, TMEM35A, TMEM35B, TMEM45A, TMEM47, TMEM50B, TMEM51, TMEM59L, TMEM62, TMEM65, TMEM80, TMEM87B, TMEM9, TMF1, TMOD1, TMSB10, TMTC2, TMX4, TNC, TNFRSF11B, TNFSF15, TNFSF4, TNK2, TNNC1, TNNI3,
TNR, TNS2, TNS4, TOM1L2, TOMM40L, TOMM6, TONSL, TOR1A, TOR1B, TOR4A, TOX, TOX3, TP53RK, TP63, TPCN2, TPGS1, TPK1, TPMT, TPPP3, TPRG1L, TPTE, TPTEP2-CSNK1E, TRABD2A, TRAF3IP2, TRAF5,
TRAF6, TRAM1L1, TRAPPC11, TRAPPC2B, TRAPPC3, TRAPPC5, TRHDE, TRIL, TRIM21, TRIM35, TRIM36, TRIM38, TRIM39, TRIM45, TRIM5, TRIM59-IFT80, TRIM60, TRIM66, TRIM67, TRIQK, TRMT10B, TRMT11, TRMT2B, TRMT5, TRMT9B,
TRMU, TRNT1, TRO, TRPC1, TRPC3, TRPM2, TRPM3, TRPM6, TRUB1, TSEN2, TSFM, TSHZ1, TSHZ2, TSNAX-DISC1, TSPAN11, TSPAN15, TSPAN18, TSPAN2, TSPAN5, TSPAN7, TSPAN9, TSPEAR, TSPOAP1, TSTD2, TTBK1,
TTBK2, TTC1, TTC13, TTC14, TTC19, TTC23, TTC27, TTC38, TTC39A, TTC4, TTC8, TTF1, TTI1, TTLL7, TTR, TTYH1, TUBB1, TUBB3, TUBD1, TUBGCP5, TUSC1, TVP23B, TVP23C-CDRT4, TWF2, TXK,
TXLNB, TXNDC15, TXNDC16, TXNDC9, TYMS, TYROBP, TYSND1, TYW1, TYW3, UACA, UBA7, UBAC1, UBALD1, UBE2A, UBE2F, UBE2F-SCLY, UBE2J2, UBE2L3, UBE2QL1, UBE2V1, UBFD1, UBL5, UBXN10, UCP2, UFSP1,
UFSP2, UGDH, UGGT2, UIMC1, ULK2, UNC13C, UNC50, UNC5A, UNC5C, UNC5D, UNC79, UNC80, UNG, UPF3A, UQCRB, URB1, USF1, USH1G, USP16, USP2, USP25, USP27X, USP35, USP40, USP45,
USP48, USP49, USP51, USP53, USP8, USP9Y, UST, UTP14A, UTP14C, UTP18, UTP3, UTS2R, UVRAG, UXS1, VAMP4, VAMP5, VARS2, VASH1, VASN, VAT1L, VCAM1, VCF2, VILL, VIP, VIPR1,
VIPR2, VKORC1L1, VPS16, VPS35L, VPS45, VPS50, VSIG4, VSIR, VSTM2A, VSTM5, VTI1A, VWA2, VWC2, VWC2L, VWF, VXN, WASF3, WASHC2A, WDR1, WDR17, WDR19, WDR20, WDR3, WDR5, WDR53,
WDR54, WDR59, WDR72, WDR89, WDR90, WIPF3, WLS, WNK3, WSB1, WSB2, WWC2, WWC3, WWOX, XIRP2, XKR4, XKR7, XKRX, XPA, XRCC1, XXYLT1, XYLT1, YDJC, YEATS4, YES1, YIPF1,
YIPF2, YPEL3, ZBED1, ZBED8, ZBTB1, ZBTB12, ZBTB42, ZBTB46, ZBTB7C, ZBTB8A, ZBTB9, ZC2HC1A, ZC3H10, ZC3H12B, ZC3H7A, ZCCHC7, ZCRB1, ZDHHC1, ZDHHC11B, ZDHHC13, ZDHHC2, ZDHHC22, ZDHHC6, ZDHHC8, ZFAND4,
ZFP1, ZFP14, ZFP28, ZFP3, ZFP69, ZFTA, ZFY, ZFYVE1, ZFYVE19, ZGRF1, ZHX1-C8orf76, ZHX2, ZIC3, ZIM2, ZKSCAN4, ZMAT1, ZMYM1, ZMYM5, ZNF10, ZNF114, ZNF132, ZNF133, ZNF134, ZNF154, ZNF175,
ZNF18, ZNF189, ZNF2, ZNF202, ZNF221, ZNF225, ZNF226, ZNF23, ZNF236, ZNF25, ZNF26, ZNF260, ZNF274, ZNF276, ZNF280C, ZNF280D, ZNF296, ZNF30, ZNF304, ZNF32, ZNF322, ZNF324, ZNF324B, ZNF326, ZNF329,
ZNF331, ZNF337, ZNF34, ZNF354A, ZNF354C, ZNF365, ZNF383, ZNF385B, ZNF385D, ZNF398, ZNF41, ZNF415, ZNF418, ZNF423, ZNF436, ZNF440, ZNF441, ZNF461, ZNF48, ZNF492, ZNF500, ZNF502, ZNF506, ZNF510, ZNF511,
ZNF511-PRAP1, ZNF513, ZNF521, ZNF527, ZNF528, ZNF532, ZNF536, ZNF540, ZNF554, ZNF568, ZNF570, ZNF572, ZNF573, ZNF577, ZNF581, ZNF583, ZNF593, ZNF594, ZNF595, ZNF611, ZNF619, ZNF628, ZNF652, ZNF66, ZNF662,
ZNF667, ZNF670, ZNF671, ZNF70, ZNF71, ZNF711, ZNF713, ZNF732, ZNF736, ZNF737, ZNF749, ZNF76, ZNF777, ZNF784, ZNF787, ZNF793, ZNF831, ZNF839, ZNF84, ZNF844, ZNF860, ZNF879, ZNF880, ZNRF2, ZRANB3,
ZSCAN21, ZSCAN30, ZSWIM9, ZUP1

Targets supported by HITS-CLIP, Immunohistochemistry, Luciferase Reporter Assay, PAR-CLIP, TRAP, Western Blot, qCLASH (1):
- MYC (MYC proto-oncogene, bHLH transcription factor)

Targets supported by HITS-CLIP, Immunohistochemistry, PAR-CLIP, qCLASH (1):
MAPK1

Targets supported by HITS-CLIP, Luciferase Reporter Assay (1):
- AGO4 (argonaute RISC component 4)

Targets supported by HITS-CLIP, Luciferase Reporter Assay, PAR-CLIP (6):
TRIM71 MYO1F NF2 E2F6 HMGA1 MYCBP

Targets supported by HITS-CLIP, Luciferase Reporter Assay, PAR-CLIP, qCLASH (1):
- SLC60A1 (solute carrier family 60 member 1)

Targets supported by HITS-CLIP, Microarrays (14):
- ACSL1 (acyl-CoA synthetase long chain family member 1)
- CALR (calreticulin)
- CDH11 (cadherin 11)
- CEP68 (centrosomal protein 68)
- IL18 (interleukin 18)
- MEX3D (mex-3 RNA binding family member D)
- MRS2 (magnesium transporter MRS2)
- NEK3 (NIMA related kinase 3)
- PPIG (peptidylprolyl isomerase G)
- RPS6KA2 (ribosomal protein S6 kinase A2)
- RRP1B (ribosomal RNA processing 1B)
- TAF5 (TATA-box binding protein associated factor 5)
- XK (X-linked Kx blood group antigen, Kell and VPS13A binding protein)
- ZNF74 (zinc finger protein 74)

Targets supported by HITS-CLIP, Microarrays, PAR-CLIP (55):
- ACTL6A (actin like 6A)
- ANKRD46 (ankyrin repeat domain 46)
- ARG2 (arginase 2)
- ATG12 (autophagy related 12)
- ATP2C1 (ATPase secretory pathway Ca2+ transporting 1)
- AURKA (aurora kinase A)
- BTBD3 (BTB domain containing 3)
- C3orf52 (chromosome 3 open reading frame 52)
- C6orf120 (chromosome 6 open reading frame 120)
- CANT1 (calcium activated nucleotidase 1)
- CDC23 (cell division cycle 23)
- CEMIP2 (cell migration inducing hyaluronidase 2)
- DCPH1 (damage control phosphatase 1)
- ELF4 (E74 like ETS transcription factor 4)
- ELK3 (ETS transcription factor ELK3)
- EOGT (EGF domain specific O-linked N-acetylglucosamine transferase)
- FASTKD4 (FASTK mitochondrial RNA regulator 4)
- GABPB1 (GA binding protein transcription factor subunit beta 1)
- GALC (galactosylceramidase)
- GLMN (glomulin)
- HELLS (helicase, lymphoid specific)
- KPNA1 (karyopherin subunit alpha 1)
- LBR (lamin B receptor)
- MAFB (MAF bZIP transcription factor B)
- MICB (MHC class I polypeptide-related sequence B)
- MYCN (MYCN proto-oncogene, bHLH transcription factor)
- NAA15 (N-alpha-acetyltransferase 15, NatA auxiliary subunit)
- NKTR (natural killer cell triggering receptor)
- NUP98 (nucleoporin 98 and 96 precursor)
- ORC1 (origin recognition complex subunit 1)
- PIAS4 (protein inhibitor of activated STAT 4)
- PLAGL1 (PLAG1 like zinc finger 1)
- PLAGL2 (PLAG1 like zinc finger 2)
- PLIN2 (perilipin 2)
- PPM1H (protein phosphatase, Mg2+/Mn2+ dependent 1H)
- PRRC2C (proline rich coiled-coil 2C)
- PTHLH (parathyroid hormone like hormone)
- PUS1 (pseudouridine synthase 1)
- RNF44 (ring finger protein 44)
- RREB1 (ras responsive element binding protein 1)
- SEMA6A (semaphorin 6A)
- SF3A2 (splicing factor 3a subunit 2)
- SLC25A32 (solute carrier family 25 member 32)
- SMARCA4 (SWI/SNF related BAF chromatin remodeling complex subunit ATPase 4)
- SOX11 (SRY-box transcription factor 11)
- SRSF11 (serine and arginine rich splicing factor 11)
- STX3 (syntaxin 3)
- TACC2 (transforming acidic coiled-coil containing protein 2)
- TCOF1 (treacle ribosome biogenesis factor 1)
- TEAD4 (TEA domain transcription factor 4)
- TOB2 (transducer of ERBB2, 2)
- TTLL4 (tubulin tyrosine ligase like 4)
- UBP1 (upstream binding protein 1)
- ZFP36L2 (ZFP36 like 2 zinc finger CCCH-type)
- ZNF267 (zinc finger protein 267)

Targets supported by HITS-CLIP, Microarrays, PAR-CLIP, qCLASH (38):
LGR4, BICD2, CDC34, DUSP1, COIL, UGCG, SOCS1, PICALM, ACVR2B, CD164, SKP2, SLC25A13, CCNA2, MAPKAPK5, EP300, USP3, CCNJ, ZFP36L1, THBS1, GNPTAB, COL4A2, IGF2BP2, VAMP3, RBFOX2, SLK,
HS2ST1, ARID3A, CCND1, FSCN1, SEMA4C, ABCC10, TES, TMED5, PAQR3, CDC25A, RBMS1, PLXND1, DBF4

Targets supported by HITS-CLIP, Microarrays, qCLASH (9):
H2AC6 ZCCHC10 SLC25A24 FZD2 AGL BOP1 WDR43 SLC35D2 RPL31

Targets supported by HITS-CLIP, PAR-CLIP (3988):
AAAS, AAR2, AASDHPPT, ABAT, ABCA1, ABCA12, ABCA2, ABCA3, ABCB9, ABCF1, ABCG4, ABHD10, ABHD12, ABHD13, ABHD14B, ABHD17C, ABHD2, ABHD4, ABI2, ABI3BP, ABLIM1, ABLIM3, ABRAXAS2, ABTB2, ACACB,
ACAN, ACAP3, ACD, ACER3, ACHE, ACIN1, ACO1, ACOT8, ACSF3, ACSL3, ACSL5, ACTA1, ACTA2, ACTB, ACTG1, ACTR1A, ACTR5, ACVR1C, ACVR2A, ADAM10, ADAM11, ADAM19, ADAM22, ADAM8, ADAMTS1,
ADAR, ADARB1, ADCY1, ADD1, ADD3, ADGRA2, ADGRE5, ADGRG1, ADGRL1, ADGRL2, ADGRL3, ADGRV1, ADIPOR1, ADIPOR2, ADISSP, ADK, ADNP2, ADO, ADORA1, ADORA2B, ADPRH, ADPRHL1, ADRB1, ADRB2, ADRM1,
ADSL, AEBP2, AEN, AFAP1, AFF1, AFF4, AFG2A, AFTPH, AGAP1, AGAP2, AGAP3, AGPAT1, AGPAT3, AGTPBP1, AHCTF1, AHCYL2, AHDC1, AHNAK, AHNAK2, AIP, AJM1, AK4, AKAP1, AKAP11, AKAP13,
AKAP5, AKAP8L, AKAP9, AKNA, AKT1, AKT2, ALAD, ALDH18A1, ALDH1A3, ALDH4A1, ALG10, ALG10B, ALG12, ALG6, ALKBH1, ALKBH6, ALPL, ALS2, AMBRA1, AMDHD2, AMER1, AMIGO1, AMMECR1L, AMN1, AMOTL1,
AMPD2, AMZ2, ANAPC13, ANAPC7, ANGEL1, ANKFY1, ANKH, ANKHD1, ANKIB1, ANKRA2, ANKRD11, ANKRD12, ANKRD13C, ANKRD27, ANKRD42, ANKRD44, ANKRD49, ANKRD50, ANKS1A, ANKZF1, ANLN, ANO10, ANO6, ANO8, ANOS1,
ANXA1, ANXA11, ANXA2, ANXA5, ANXA7, AOC2, AOC3, AP1B1, AP1G1, AP1S1, AP2A2, AP2B1, AP2M1, AP3B1, AP3M2, AP3S2, AP5B1, AP5S1, APBB1, APBB2, APEX2, APH1A, APMAP, APOBEC3C, APOL2,
APOOL, APP, APPL1, AQR, AR, ARAP1, ARAP2, ARAP3, AREG, ARF1, ARF3, ARF6, ARFGEF3, ARFIP1, ARGLU1, ARHGAP1, ARHGAP11B, ARHGAP12, ARHGAP17, ARHGAP26, ARHGAP27, ARHGAP29, ARHGAP31, ARHGAP32, ARHGAP35,
ARHGAP39, ARHGEF1, ARHGEF18, ARHGEF19, ARHGEF26, ARHGEF39, ARID1B, ARID4B, ARIH2, ARK2C, ARK2N, ARL2BP, ARL3, ARL4A, ARL6IP5, ARL6IP6, ARMC1, ARMC6, ARMC8, ARMCX2, ARMH3, ARNT, ARPC5L, ARPIN, ARRB1,
ARRB2, ARRDC1, ASAP1, ASAP2, ASB1, ASB6, ASCC2, ASCC3, ASF1A, ASH1L, ASH2L, ASNS, ASPH, ASTE1, ASTN2, ATAD1, ATF1, ATF2, ATF3, ATF6, ATF7IP, ATF7IP2, ATG13, ATG14, ATG16L1,
ATG2A, ATG2B, ATG4B, ATG4D, ATL2, ATN1, ATOSA, ATOSB, ATP10A, ATP10D, ATP11A, ATP11B, ATP13A1, ATP1A3, ATP1B1, ATP2B1, ATP2B4, ATP5F1A, ATP5MJ, ATP5PD, ATP6V0A1, ATP6V0B, ATP8B2, ATP9A, ATRAID,
ATRN, ATXN10, ATXN1L, ATXN2, AUNIP, AUTS2, AXIN2, B3GALNT1, B3GALT2, B3GALT6, B3GAT3, B4GALNT1, B4GALNT3, B4GALT1, B4GALT2, B4GALT3, B4GAT1, BABAM2, BACE1, BACE2, BACH2, BAG1, BAG4, BAHCC1, BAHD1,
BAIAP2, BAMBI, BANP, BARD1, BAZ1B, BAZ2B, BBS10, BBS7, BBX, BCAM, BCL2L1, BCL2L12, BCL7B, BCL9, BCL9L, BCLAF1, BCS1L, BDKRB2, BEND3, BET1, BFAR, BICRA, BICRAL, BIRC2, BIRC3,
BIVM-ERCC5, BKGD, BLM, BLOC1S1, BLOC1S4, BLTP1, BLVRA, BLVRB, BLZF1, BMAL2, BMF, BMP1, BMP2, BMP2K, BMP4, BMPR1A, BMPR2, BNIP3L, BRAP, BRCA2, BRD2, BRD3, BRD4, BRD7, BRD8,
BRI3BP, BRIX1, BRME1, BRMS1L, BRWD1, BSG, BSN, BTBD7, BTBD8, BTBD9, BTD, BTF3L4, BTG3, BTN3A2, BUD23, BZW2, C11orf24, C14orf132, C17orf58, C19orf12, C19orf25, C19orf47, C1orf115, C1orf159, C1orf198,
C1orf21, C1QTNF1, C1S, C21orf58, C21orf91, C2orf68, C3orf70, C4orf46, C5orf34, C6orf136, C8orf76, C9orf40, C9orf72, CA2, CAAP1, CABIN1, CABLES1, CABLES2, CABP1, CACNA1B, CACNA1E, CACNA1G, CACNA1H, CACNA1S, CACNA2D2,
CACNB4, CACTIN, CADM4, CALCOCO1, CALCRL, CALM1, CALU, CAMK2N1, CAMK4, CAMKK2, CAMSAP1, CAMSAP2, CAMSAP3, CAMTA2, CANX, CAP1, CAPN15, CAPN5, CAPRIN2, CAPZB, CARF, CARHSP1, CARNMT1, CARS1, CASD1,
CASKIN2, CASP2, CASP3, CASP7, CAT, CBFA2T3, CBL, CBLB, CBLL1, CC2D1A, CCAR1, CCAR2, CCDC107, CCDC138, CCDC186, CCDC82, CCDC85C, CCDC86, CCDC88C, CCDC91, CCDC92, CCN2, CCND2, CCND3, CCNE2,
CCNI, CCNK, CCNL1, CCNT2, CCNY, CCP110, CCSER1, CCT8, CD109, CD151, CD24, CD276, CD2BP2, CD37, CD4, CD59, CD63, CD81, CD82, CD83, CD9, CDAN1, CDC14A, CDC16, CDC20,
CDC37, CDC42BPG, CDC42SE1, CDC42SE2, CDC50B, CDC5L, CDC6, CDC73, CDCP1, CDH1, CDH18, CDH24, CDH4, CDH6, CDIP1, CDIPT, CDK18, CDK19, CDK2AP1, CDK5R1, CDK5RAP1, CDK9, CDKN1A, CDKN2AIP, CDR2L,
CDS1, CECR2, CELF1, CELF2, CELF6, CELSR1, CELSR3, CENPE, CENPI, CENPK, CENPL, CENPN, CENPO, CEP120, CEP126, CEP128, CEP135, CEP164, CEP170, CEP192, CEP250, CEP295, CEP350, CEP44, CEP55,
CEP57, CEP57L1, CEP83, CEP85, CEP85L, CERCAM, CERK, CERS5, CES2, CFAP184, CFAP20, CFAP298, CFAP418, CFAP97, CFLAR, CGGBP1, CGN, CH25H, CHCHD6, CHD5, CHD8, CHD9, CHEK1, CHI3L2, CHM,
CHMP1B, CHMP2A, CHMP4B, CHMP7, CHPT1, CHRAC1, CHRM2, CHRNB1, CHST12, CHST14, CHST15, CHST3, CHST6, CHSY1, CHTF8, CHTOP, CHUK, CIAO2B, CIB1, CILK1, CIPC, CISH, CITED2, CIZ1, CKAP2L,
CKAP5, CKS2, CLASP1, CLCN3, CLCN5, CLIC5, CLIP1, CLIP2, CLK1, CLK2, CLN3, CLN8, CLOCK, CLP1, CLPB, CLPX, CLSTN1, CLSTN3, CLTB, CLU, CLUH, CMIP, CMKLR1, CMTM4, CMTM6,
CMTM7, CMTM8, CMTR1, CMYA5, CNDP2, CNN2, CNN3, CNNM1, CNNM3, CNNM4, CNOT1, CNOT12, CNOT3, CNOT4, CNOT6, CNOT6L, CNOT7, CNPPD1, CNST, CNTLN, CNTN1, CNTNAP1, CNTNAP2, COA1, COASY,
COG5, COG8, COL18A1, COL19A1, COL1A1, COL2A1, COL3A1, COL6A1, COL6A2, COMMD10, COMMD9, COMT, COPB1, COPB2, COPG2, COPS4, COPS6, COPS7B, COPZ1, COQ4, CORO1A, CORO1B, CORO1C, CORO7, CORO7-PAM16,
COX15, COX6A1, CPD, CPEB3, CPEB4, CPED1, CPM, CPNE1, CPNE2, CPNE3, CPNE8, CPS1, CPSF2, CPT1A, CPT1C, CRAMP1, CRBN, CREB1, CREB3L4, CREBL2, CREBRF, CREG1, CRELD1, CRIP2, CRTC3,
CRY1, CRYBG1, CSDE1, CSE1L, CSF1, CSGALNACT2, CSK, CSMD1, CSNK1G1, CSNK2A1, CSNK2A2, CSNK2A3, CSRNP1, CSRNP2, CSRNP3, CST3, CSTF1, CSTF2, CSTF2T, CTBP1, CTBP2, CTCF, CTDSP1, CTDSP2, CTDSPL2,
CTHRC1, CTIF, CTNNB1, CTNNBL1, CTNND1, CTNND2, CTNS, CTPS2, CTSB, CTSD, CTSL, CTTN, CTTNBP2NL, CUEDC1, CUL2, CUL3, CUL4B, CUL5, CUL7, CUX1, CWC22, CWC25, CWC27, CX3CL1, CXCL16,
CXCL5, CXCR4, CXXC1, CXXC4, CYB561, CYB561D1, CYB5D1, CYB5R4, CYCS, CYFIP2, CYP4F22, CYP51A1, CYRIB, CYTH1, DAAM1, DAB2IP, DAG1, DAGLA, DALRD3, DAPK3, DARS2, DAXX, DAZAP1, DBN1, DBNDD1,
DBNDD2, DBT, DCAF1, DCAF10, DCAF11, DCAF13, DCAF15, DCAF16, DCAF7, DCAF8, DCAKD, DCBLD1, DCC, DCK, DCLRE1A, DCLRE1B, DCP1A, DCTD, DCTN4, DCTN6, DCUN1D2, DCUN1D3, DDAH1, DDB1, DDHD2,
DDR1, DDR2, DDX18, DDX39B, DDX3X, DDX42, DDX46, DDX49, DDX50, DDX54, DDX56, DDX6, DEDD, DEDD2, DEF6, DEF8, DELE1, DEMA1, DENND11, DENND1A, DENND2B, DENND3, DENND4C, DENND5A, DEPDC5,
DERL2, DESI1, DESI2, DFFB, DGAT1, DGAT2, DGCR2, DGCR6, DGKA, DGKD, DGKG, DGKK, DGKZ, DHCR7, DHDDS, DHRS3, DHRS7B, DHX16, DHX29, DHX30, DHX57, DHX9, DIAPH2, DIDO1, DIMT1,
DIP2A, DIPK1B, DIS3, DIS3L2, DLD, DLG4, DLG5, DLGAP1, DLGAP4, DMAC2, DMD, DMPK, DMTF1, DMTN, DMXL2, DNAAF9, DNAH9, DNAJB12, DNAJB14, DNAJB6, DNAJB9, DNAJC1, DNAJC10, DNAJC13, DNAJC14,
DNAJC16, DNAJC25, DNAJC27, DNAJC3, DNAJC5, DNM1L, DNMBP, DNMT1, DNMT3A, DOC2B, DOCK1, DOCK11, DOCK6, DOK3, DOK4, DOLPP1, DOP1A, DOP1B, DORIP1, DOT1L, DPAGT1, DPH1, DPM1, DPP8, DPP9,
DPY19L4, DPYSL3, DPYSL4, DPYSL5, DR1, DRG2, DROSHA, DSE, DSTYK, DTD1, DTD2, DTNA, DTWD2, DTX1, DTX2, DUSP10, DUSP11, DUSP12, DUSP14, DUSP16, DUSP18, DUSP2, DUSP3, DUSP8, DYM,
DYNC1LI1, DYNLL1, DYNLRB1, DYRK1A, DYRK1B, E2F1, E2F2, EARS2, ECE1, ECHDC1, ECM1, EDC4, EDEM2, EDNRB, EEA1, EEF1A1, EEF1E1, EEF2KMT, EFCAB11, EFEMP1, EFNA3, EFR3B, EFTUD2, EGR3, EHD2,
EHD4, EHF, EHMT2, EI24, EID1, EIF1B, EIF2A, EIF2B1, EIF2S1, EIF2S2, EIF3B, EIF3E, EIF3K, EIF4A1, EIF4A3, EIF4E, EIF4ENIF1, EIF4G1, EIF4G3, EIF5A2, ELAC2, ELAPOR1, ELAPOR2, ELAVL1, ELF1,
ELFN2, ELK4, ELL3, ELOA, ELOVL1, ELOVL5, ELOVL6, ELOVL7, ELP2, ELP5, ELP6, EMC10, EMC2, EMC6, EML3, EML6, EMP1, EMP2, EMSY, ENC1, ENDOV, ENO1, ENPP4, ENPP5, ENSA,
ENSG00000173366, ENSG00000173867, ENSG00000198211, ENSG00000241489, ENSG00000248751, ENSG00000249590, ENSG00000260836, ENSG00000268533, ENSG00000270299, ENSG00000284292, ENSG00000286235, ENSG00000286268, ENTPD4, ENTPD5, ENTPD6, ENTREP3, EP400, EPB41, EPB41L1, EPB41L2, EPB41L3, EPC1, EPC2, EPHA1, EPHA5,
EPHB3, EPHB4, EPN1, EPN2, EPOR, EPPK1, EPS15, EPS15L1, EPS8, EPS8L1, ERBB3, ERBIN, ERC1, ERCC3, ERCC6L2, ERFL, ERG28, ERGIC2, ERI2, ERI3, ERLEC1, ERLIN1, ERLIN2, ERN1, ERVK3-1,
ESD, ESRRA, ETFDH, ETFRF1, ETNK1, ETNK2, ETNPPL, ETS1, ETS2, ETV3, ETV5, EVI5, EVI5L, EXD2, EXO1, EXOC1, EXOC2, EXOSC6, EXOSC9, EXT2, EXTL2, EXTL3, EYA1, EYA3, EZH2,
F11R, F2R, F2RL1, FAAH, FADS2, FADS3, FAF1, FAH, FAM107B, FAM111B, FAM117B, FAM120C, FAM133B, FAM135A, FAM149B1, FAM168A, FAM168B, FAM169A, FAM171A2, FAM174A, FAM193A, FAM193B, FAM20B, FAM20C, FAM216A,
FAM219B, FAM222B, FAM234B, FAM241A, FAM241B, FAM43A, FAM53B, FAM89B, FAM8A1, FANCA, FAR1, FAR2, FARP1, FARP2, FARS2, FARSA, FARSB, FASTKD1, FASTKD2, FAT1, FAT3, FAT4, FBH1, FBLN1, FBN1,
FBXL12, FBXL14, FBXL16, FBXL17, FBXL18, FBXL20, FBXO22, FBXO25, FBXO30, FBXO31, FBXO33, FBXO38, FBXO41, FBXO42, FBXO44, FBXO5, FBXO6, FBXO8, FBXW5, FBXW7, FBXW8, FCF1, FDFT1, FDPS, FECH,
FEM1A, FEN1, FER, FERMT2, FGF11, FGF13, FGFR1, FGFR1OP2, FGFR4, FGFRL1, FH, FHDC1, FHIP1A, FHIP1B, FHL2, FHOD1, FIG4, FIGNL1, FITM1, FITM2, FJX1, FKBP10, FKBP15, FKBP1B, FKBP8,
FKTN, FLCN, FLOT1, FLRT2, FLRT3, FLT4, FLVCR1, FMNL1, FMNL2, FMR1, FNBP1, FNBP1L, FNBP4, FNDC3B, FNIP2, FNTB, FOLH1, FOSB, FOXJ2, FOXJ3, FOXL2, FOXM1, FOXN2, FOXN3, FOXO3
